# foci

Organism: Homo sapiens
Source: Harmonizome dataset GeneRIF Biological Term Annotations
Set type: biological term
Association: gene-biological term associations from literature-supported statements describing functions of genes
Measurement: association by literature curation

Genes (205):
ABL1 ABRAXAS1 ALK APC AQP4 ASF1B ATAD5 ATM ATMIN ATR ATRIP ATXN2 BACH2 BARD1 BAX BCL2 BCLAF1 BEAN1 BLM BRAF BRCA1 BRCA2 BRCC3 BRD4 C9orf72
CAMP CASP3 CASP8 CASP8AP2 CAV1 CCL19 CCL21 CD44 CD83 CDH1 CDX2 CHEK1 COIL CRISP3 CRKL CSNK2A1 CTCF CUL3 CXCL13 CYGB DCLRE1C DCP1A DCP2 DEFB4A DEPDC5
DGCR8 DHX9 DMC1 DNAJB1 E2F1 EGFR EIF3E ELAVL1 EP300 ERCC1 ERCC6 ERG ERH ESR1 FAN1 FANCD2 FLG FOXO3 FRS2 GATA1 GJA1 GNAS H2AX HCFC1 HDAC4
HERC2 HIF1A HMGA1 HMGA2 HNRNPA1 HPSE HSP90AA1 HSPA8 IFI16 IGF2 IGF2BP3 IL17A IL21 IL23A KLF5 KRAS KRT19 LEP LSM1 LSM2 LSM3 LSM4 LSM5 LSM6 LSM7
MAPK1 MAPK14 MBD1 MBNL1 MCM2 MCM3AP MDC1 MDM2 MFN2 MIF4GD MLH1 MMP2 MMP21 MMP7 MRE11 MSN MUC1 MUC2 MUC5B MYB MYC MYD88 NCOA2 NCOR2 NFATC1
NR5A1 NUTM1 PALB2 PARP1 PCNA PGR PIM2 PLD2 PML POLH POLI POLK POLR2A PPARGC1A PPP1R14B PPP6C PRKDC PSMD6 PTEN PTGS2 PTP4A3 RAD17 RAD18 RAD51 RAD51AP1
RAD9A RB1 RBBP8 RET REV1 RNF168 RNF8 RPA1 RPGR RPGRIP1 RUVBL1 RUVBL2 SLC2A1 SLC5A8 SLX4 SMCHD1 SNAI1 SNAI2 SPIDR SQSTM1 SRSF2 STAT3 STAU1 TBX2 TERF2
TERT TFAM TFRC TGFB2 THOC1 TIMP3 TOR1B TP53 TP53BP1 TRAIP TREX2 TRPV1 TWIST1 TWNK UBE2N UIMC1 UNG USP16 USP26 UTRN VRK1 WT1 WT2 XRCC1 XRCC3
XRCC5 XRCC6 XRN1 YY1 ZEB2
